GO term: negative regulation of protein autoubiquitination
Species: Rattus norvegicus
Database: Gene Ontology annotations
Description: Any process that stops, prevents or reduces the frequency, rate or extent of protein autoubiquitination.
Identifier: GO:1905524
Synonyms: down regulation of protein auto-ubiquitination; down regulation of protein auto-ubiquitinylation; down regulation of protein autoubiquitination; down regulation of protein autoubiquitinylation; down regulation of protein self-ubiquitination; down regulation of protein self-ubiquitinylation
Parent terms: is a negative regulation of protein ubiquitination; is a regulation of protein autoubiquitination
Regulates: negatively regulates protein autoubiquitination
Aspect: biological process
Evidence codes: ISO sequence orthology; ISS sequence or structural similarity

Genes annotated directly (2):
- Marchf7 (membrane associated ring-CH-type finger 7): involved in, ISS; ISO
- Taf1 (TATA-box binding protein associated factor 1): involved in, ISO
